Organism: Bos taurus
Source: Gene Ontology annotations
Aspect: biological process
Evidence codes: IDA direct assay; IEA electronic annotation; ISS sequence or structural similarity; NAS non-traceable author statement

Genes annotated directly (4):
- APOC2 (apolipoprotein C2): involved in, NAS PMID:18635818
- GH1 (growth hormone 1): involved in, IDA (occurs in adipose tissue; happens during lactation) PMID:2731415; IDA (occurs in mammary gland; happens during lactation) PMID:2731415
- LEP (leptin): involved in, IDA (occurs in mammary gland; happens during lactation; has input UniProtKB:W5PH94) PMID:15375055
- PRL (prolactin): involved in, ISS (occurs in mammary gland; happens during lactation)

Genes annotated directly: involved in, IEA (7):
SLC45A3 APOA5 LPGAT1 MLXIPL SIRT2 KAT2B APOA4

Further genes annotated to more specific terms (5):
- ABCD2 (ATP binding cassette subfamily D member 2)
- CD74 (CD74 molecule)
- IL1B (interleukin 1 beta)
- PLA2G3 (phospholipase A2 group III)
- PTGS2 (prostaglandin-endoperoxide synthase 2)

GO term: positive regulation of fatty acid biosynthetic process
Any process that activates or increases the frequency, rate or extent of the chemical reactions and pathways resulting in the formation of fatty acids.
Identifier: GO:0045723
Synonyms: positive regulation of fatty acid anabolism; positive regulation of fatty acid biosynthesis; positive regulation of fatty acid formation; positive regulation of fatty acid synthesis; up regulation of fatty acid biosynthetic process; up-regulation of fatty acid biosynthetic process
Parent terms: is a regulation of fatty acid biosynthetic process; is a positive regulation of fatty acid metabolic process; is a positive regulation of lipid biosynthetic process
Regulates: positively regulates fatty acid biosynthetic process
Child terms with annotated genes: positive regulation of unsaturated fatty acid biosynthetic process (5)
